GO term: isoprenoid biosynthetic process
Species: Caenorhabditis elegans
Database: Gene Ontology annotations
Description: The chemical reactions and pathways resulting in the formation of an isoprenoid compound, isoprene (2-methylbuta-1,3-diene) or compounds containing or derived from linked isoprene (3-methyl-2-butenylene) residues.
Identifier: GO:0008299
Synonyms: isoprenoid anabolism; isoprenoid biosynthesis; isoprenoid formation; isoprenoid synthesis
Parent terms: is a isoprenoid metabolic process; is a lipid biosynthetic process
Child terms with annotated genes: isopentenyl diphosphate biosynthetic process (4); polyprenol biosynthetic process (1); terpenoid biosynthetic process (1)
Aspect: biological process
Evidence codes: IBA biological aspect of ancestor; IEA electronic annotation

Genes annotated directly (2):
- coq-1 (All trans-polyprenyl-diphosphate synthase PDSS1): involved in, IEA; IBA
- hmgr-1 (3-hydroxy-3-methylglutaryl coenzyme A reductase): involved in, IEA; IBA

Genes annotated directly: involved in, IEA (6):
- coq-2 (4-hydroxybenzoate polyprenyltransferase, mitochondrial)
- fdps-1 (Farnesyl pyrophosphate synthase)
- hmgs-1 (Hydroxymethylglutaryl-CoA synthase)
- idi-1 (isopentenyl-diphosphate Delta-isomerase)
- mvk-1 (GHMP kinase C-terminal domain-containing protein)
- Y48B6A.13 (Diphosphomevalonate decarboxylase)

Further genes annotated to more specific terms (2):
- F32D8.13 (Phosphomevalonate kinase)
- T01G1.4 (Alkyl transferase)
